Organism: Homo sapiens
Source: Harmonizome dataset Roadmap Epigenomics Cell and Tissue Gene Expression Profiles (part 1 of 2)
Set type: cell type or tissue
Association: gene-cell type or tissue associations by differential expression of gene across cell types and tissues
Measurement: gene expression by RNA-seq

High expression (1752):
PIP4K2B, R3HDM1, ZBTB18, SATB2, SMAP1, KIDINS220, NUDCD3, EXOC4, ACTR3B, IRGQ, CSRNP2, HECTD4, SPTAN1, DISP2, TTC28, HSFX1, ZNF250, TIAM2, TBC1D14, STRIP1, BCL7A, NBEA, TBC1D30, PLXNA4, KLC1,
CAMKK2, OPRL1, ATP9A, RALGDS, AKT3, KIAA0319, CALM3, KBTBD6, GPRIN1, GRM2, EIF4ENIF1, CAMSAP1, HSFX2, DNAH10, TRIM3, XPR1, DRC5, RBFOX2, EVI5L, CDK5R1, GPR21, HDAC5, RALGPS1, C1orf216, TRIM13,
GFOD2, PRRC2B, RUSC1, DDX49, SLC35E2A, UNC5A, SSBP2, DNM3, MATCAP1, ZNRF1, NCOA1, TUB, KDM4B, MAPK8, YWHAH, BSN, DPYSL2, ATP13A2, GSK3A, MVB12B, AFF3, SYBU, PRKAR1B, ATP8A2, DOP1B,
NYAP1, LMTK3, ERC1, KCNRG, GIT1, GNAZ, GARNL3, DNAH10OS, ZNF821, TTLL1, ZNF84, KCTD13, SLC9A6, DAAM1, DCAKD, CACNA1B, CLASP2, ACVR2A, GNB1, TERF2, VPS26B, DYNC1I1, SLC16A14, LRFN1, PRKCE,
GDI1, ZNF382, TUBA1A, CYRIA, MAPT, CARMIL3, TULP4, PODXL2, TAFA2, ATAT1, SOCS7, APC2, MEF2C, GAREM1, PPFIA3, USP11, MAPK8IP2, CLSTN3, SLC35E2B, RTL6, LRFN4, ADCY1, SYNGR3, DEAF1, PRELID3A,
ZNF445, YPEL1, DLG2, KIF3C, TMOD2, DLG4, RUSC2, CRHR1, PPP2R1A, CEP170, SLC22A23, APBA1, FAT4, SLC26A4, B4GALT2, ARL10, CELF5, PAFAH1B3, C1QTNF4, MTCL2, MAP6, FAM81A, STRN4, POGK, CDKL5,
ARHGAP39, ZNF543, KMT5B, BRD3, ZCCHC14, SAMD10, STK32C, THRA, MN1, L1CAM, WASF1, PRDM10, DOCK3, HS6ST1, DPF1, CMIP, IP6K1, DAB1, ZNF490, CLASP1, DCTN2, RAB3A, HSDL1, ANKRD13B, KLHL26,
STXBP1, MAPRE2, FRS3, CBFA2T2, WDR47, RAB11B, ZNF74, DISP3, RTN2, MATCAP2, ZNF362, SCN3B, PRDM8, CRTC1, DACT1, SRGAP1, ZNF112, PLXNA2, MAGI2, TMEM121B, CDHR3, ZFP37, FAM78B, SS18L1, ZNF786,
ABR, PJA1, SAMD14, KBTBD7, PRPF6, MAST1, LRRC27, TMEM151B, ENDOV, ZNF300, ARL8A, WIZ, RASL11B, ZNF71, MAP3K10, ENC1, ATP6V1G2, ADGRL1, KCTD7, PNMA1, MYO9A, KCTD2, GRM1, MYO15A, HCN3,
BTBD8, NTNG2, ATXN7L3, TRIM46, AGAP3, FAM161B, PSPN, ZSCAN2, SPIN1, ZER1, ACTR1A, DYNC1H1, STMN1, AFF2, ADRA2A, ARHGEF11, BCL11A, SLC26A10P, DNAJC6, UBE2O, SEPTIN5, STX1B, ULK2, FAM241B, FTO,
PDIK1L, SLIT1, PARP6, ATP1A3, AUTS2, IKZF4, LRP3, REEP1, LRSAM1, BRME1, MMP24, PTCH2, ZNF70, TUBB3, PACS2, KIAA1549, EPB41L1, ARHGAP33, CHD5, CHD3, MICAL3, CACNB3, ZNF555, CABLES2, USP22,
CELSR3, NUMBL, YWHAG, PPP1R26, CASTOR3P, DALRD3, ZNF34, ARHGAP19, FAM110B, SMARCD3, ZNF428, VPS37D, ZC2HC1A, CDKL2, GPRASP3, CHRNB2, SCN3A, NUTM2E, KIF21B, ZNF341, SEPTIN3, ZFP28, MAGEE1, TTC3, SRGAP3,
NCS1, AP3B2, GPR156, KLHL35, POGZ, NCOA6, SOBP, MLLT11, SPIRE1, NFIB, NCDN, ELFN2, RTN1, TSPYL4, TIGD3, TOP6BL, SOX12, PANX2, IQCE, AMER1, CRMP1, KIAA0513, ACVR1B, MYO16, NRXN2,
KLHL32, WSB2, SHANK1, SCAMP5, ZBTB34, KIF3B, JPT1, SETBP1, CEP250, AP2A2, DOC2A, WDR7, MAZ, TRIO, ZNF565, KCNK4, NXPH3, ZNF446, KIAA0408, ZNF319, OLFM2, CACNB1, RUNDC3B, SPTBN4, GNAO1,
ABHD8, PRR3, CDK20, B4GALNT1, TECTA, BMERB1, RASL10A, DTX3, PCLO, HIVEP3, MGRN1, ENO2, ANKRD34A, ZNF324B, ZNF91, ANKRD45, SBK1, CDC42BPB, EHMT2, ZNF793, PTOV1, BRSK1, TBCB, DUSP18, PLXNA3,
FNBP1L, TEKT2, CADM4, FAM171A2, PDXP, ANO8, RSPH14, EFNA3, ZNF282, ARHGEF33, ZNRD2, POLR3A, ZNF627, ARB2A, TMEM25, KIFAP3, CDKN2D, SYN3, GMEB1, UBXN2B, LRFN3, TSC2, RAB6B, TUBB2A, HIVEP2,
CLIP2, LY6G5C, NACAD, RAP2A, JPH4, ZFP1, PSD, ZNF346, AJM1, NANOS3, PRR19, PTBP2, C19orf44, NUTM2B, PKIA, ZNF337, SRGAP2, ATXN10, SEMA6C, QRICH2, SEC61A2, FAM89B, SHB, SPTBN2, KLHL25,
MORC2, RNF32-DT, CASTOR2, ARHGAP35, CSNK1E, MAST2, VPS33B, TSHZ3, MTMR9, ROGDI, UNC79, ZNF607, CIC, CSTPP1, TUBB4A, GNG2, ZNF233, SIN3B, C14orf132, GPSM1, MAP1B, SHANK2, FAM32A, ADCK2, ARMC6,
AHDC1, ZNF324, GRIK5, SPTBN1, TMEM63B, GRIP1, TMEM59L, KBTBD11, AASDHPPT, DENND6B, ZNF354C, AFAP1, SH2B2, SLC17A7, NCK2, SMIM13, SLC12A5, CTTNBP2NL, ZNF517, PSME3IP1, KALRN, SYN1, PPIL6, DHPS, AGAP2,
BTRC, KLHL8, ANK2, PDZD4, GPHN, ZMIZ2, TMCC2, RBM4B, NCOA5, MTCL3, FKBP1B, SRCIN1, GP1BB, MLLT3, ATL1, BSCL2, LRRC24, GPR173, CCSAP, AP1M1, KLF7, CNIH2, RNF187, BCLAF3, DPYSL3,
PRRT2, PALM, LRWD1, C17orf100, PCBP4, MTMR4, FAM131B, APBB1, ING4, BEAN1, MED24, DLGAP1, RIMS3, PPP3CB, TMEM121, RTN3, ENOX1, TMEM44, RNF215, HECTD3, MANEAL, DLGAP4, CHST1, GABBR1, DCTN3,
FAM228A, DHX57, RBM15B, DTNB, B3GALT6, MARK4, LMO4, FAM234B, EPHA10, ZNF142, CTIF, CRYM, SNHG28, RNF182, UBQLN2, PIK3R2, EFR3B, RAP1GDS1, NUTM2D, APLP1, DIP2C, BCR, TMEM240, ZNF653, ABCG4,
ARHGAP32, HERC2, ANKRD46, PIANP, TMEM63C, NHLH1, STX1A, DNAAF9, CACNA1G, CDK5, ADGRG2, CCDC112, LANCL2, AP4M1, NEURL4, ZNF304, RTN4RL2, ZNF418, PPP2R5B, PIP5K1C, FBXL2, ASIC1, SHF, SERPINI1, FBXL19,
TNPO2, PPM1L, CMTM1, MEX3B, PRKACB, SMARCA4, SEMA4F, GPR153, ZNF583, KCNN1, NFASC, ARHGEF9, ZNF578, ZSWIM5, ANK3, GSTA4, CTTNBP2, ZSCAN21, ZBTB12, CCDC136, KCNMB4, NICN1, GAS7, WDR24, BACH2,
CLIP3, MLLT1, CEP15, ELMO1, KAZN, ZNF785, TBC1D24, ARL9, HHIPL1, LSM11, NAPB, CCNI, NEDD4L, RAC3, TANC2, ZNF135, KCNH3, PGAP4, MSRA, ZNF713, SESTD1, SYNGAP1, KIF26B, VASH1, ZMIZ1,
KHDRBS3, MAPK8IP1, BRSK2, FAM117B, GRIPAP1, RNF40, CAPRIN2, TENM4, AGAP1, HSD11B1L, HINFP, DDAH2, ZKSCAN2, AMBRA1, SNAP47, LRRC47, TUBB2B, DPYSL4, OTUD7A, KIF5A, NPAS1, ADD1, GNAL, RUFY3, B4GALNT4,
TLN2, MUM1, RTN4RL1, RSPH9, LINC02210, FZR1, ST3GAL3, TMEM132A, MAP1S, LRP8, SREBF2, TP53RK, PIK3C2B, TCF4, GNAQ, OSBPL5, SLC35G5, PRPF40B, BCORL1, FAM220A, CELSR2, USP21, FRMD3, FAM171A1, PAFAH1B1,
GPRASP2, UBQLN4, GGT7, DTX4, SGTA, RIPOR1, LRRC4B, SMPD3, CDK19, FAM193A, PCDHB13, GDAP1, RNF24, RABL2B, DCTN1, ARHGAP21, TP53I11, BCL9, RTL8A, ADGRB2, CCDC28B, ZNF772, DDX25, PCDHB14, TBKBP1,
SPRY3, KDM2B, CAMSAP3, MED16, MGAT5B, MAPK11, NREP, KATNB1, ZNF775, ADAMTS10, EPHB1, TCF20, POU6F1, ZC4H2, SNX7, PPM1E, C2CD2L, LDOC1, ZFYVE27, SLX4, MORN4, NCAM1, ESS2, KLHL29, RTN4R,
EFCAB6, ZNF221, DLG3, MTSS1, TAS1R3, FBXO42, BTBD2, FOXO6, TMEM81, SCAPER, NPTXR, ANKS1B, ZNF8, PGM2L1, MOSPD3, NELL2, ZNF248, FBXL16, ZNF133, L3MBTL1, EBF4, VAMP2, DENND1A, CASKIN1, FSD1L,
GPR161, NCOA2, PRKCZ, TMCC1, CHN2, RUNDC3A, RRAGB, R3HDM2, PI4KA, DCHS1, NCKAP5, IRF2BPL, ICA1L, RUBCN, ZNF697, AP2B1, ZNF213, SLC68A1, NEO1, PHACTR1, FBXO41, EXD2, NLGN2, SHTN1, ADD2,
KCNC4, ZNF154, NELFB, RNF150, TESK1, CLCN4, ZFP30, GATAD2B, ELMO2, MB21D2, UBA1, TMEM8B, BASP1, SYP, IRF2BP1, PGBD1, BEGAIN, RBM10, MAPRE3, SARM1, ZNF623, FRY, SLC22A17, CTXN1, TRIM2,
ZFP69, POMT1, GPC2, TSTD2, SYNGR1, RABL2A, PNMA6A, PRKAR2B, ZNF311, WDFY3, NUDT3, DUSP8, LDB1, TLE3, HDAC9, ACAP3, SAFB, DRAXIN, JAKMIP3, ENTREP2, ZBTB17, TCEA2, PRR7, EDC3, NNAT,
NR4A2, FBXO44, CAMK2B, NCAM2, ZNF764, NSMF, SOX4, TMEM229B, ZNF48, ATP6V0E2, ZGLP1, GRAMD1A, ZNF609, DNAJC18, GRID2IP, PTPRS, YY1AP1, PAPPA2, EEFSEC, SMARCC2, SSBP3, SPIN3, GPATCH1, CAMKK1, NPR2,
ABI2, UBTF, CALM1, RTF1, DNAAF11, ZFP69B, GAL3ST4, KIF3A, SVBP, FAM184B, DAGLA, ITSN1, CNTNAP3, PCSK1N, TTLL7, LSM14B, KLHL22, SNX27, KRABD2, TMEM185A, DHX30, EML6, TERF2IP, BAG6, VPS4A,
ZFP14, TLE4, EFNB2, NAA40, SBF1, REEP2, GNB3, INPP5E, ZNF777, MAPKBP1, MACO1, LRRC20, PPME1, ZNF836, SMARCB1, ABCA3, TNKS, NT5C3B, MAP2, ZBTB8A, HAPLN2, FXYD6, KIAA0753, PPP1R10, SRPK2,
STMN3, ATP6V0A1, ZNF197, TRIOBP, PRRT4, PRSS27, CHCHD6, RAB33A, EDC4, DOP1A, PTPRN2, ZNF843, ZNF574, FAAP100, GALNT8, ARID1A, BICD1, STOML1, VIPAS39, CLCN6, ADGRB1, ANKRD16, B3GALNT1, BRF1, KIF1B,
WDR97, ZNF696, ATN1, C1ORF134, BCOR, LEO1, KIF5C, KLC2, ADNP, MAPK7, NGEF, SLC25A22, FRMD4A, ZFHX2, GPR137C, NKIRAS2, FBXW7, ZNF606, EHMT1, HPCA, DNAH7, USP35, ZNF528, PHF2, TOP2B,
EEF1A2, GRB2, CATSPERG, CACNB4, MDGA1, FAM168A, CELF6, SMG6, SLC25A29, ZNF671, TAGLN3, ZNF414, MYO5A, DBNDD1, ZNF436, ZKSCAN7, ARHGEF7, IGSF3, VPS53, FAM182B, RAPGEF2, RUFY2, PSMG4, PSD3, GPR162,
RASGRF1, MIEF2, KIFC2, MADD, PHF14, PCDHB4, GTF2F1, NUDT11, SRD5A1, SPEN, SCAF1, CEP89, PDZD2, MEIS2, CTDNEP1, DNAJC5, B4GALT5, FGD1, KDM4A, EFCAB7, HGFAC, BMPR2, JAZF1, ZNF512B, OPHN1,
LRRC61, SH3BP2, CYP46A1, CELF2, RNF146, IP6K2, LINC02693, LYSMD1, ARMH4, CHST10, FXYD7, NAV2, CERS6, VARS2, ATXN2, CGREF1, GNAI1, INTS15, ZNF462, PTPRK, NLGN3, KCNAB3, MAGED4, MEGF8, CNOT4,
ZSWIM4, IDS, ZSWIM6, NHSL1, AGO4, LRRC3, ATRNL1, PCDHB3, DNM1, ZBTB22, SNPH, PDE2A, RAB40C, WWC1, NFIX, GPR137, PLEKHM3, EXD3, NAP1L3, ERI3, PCDHGC4, RERE, SLCO5A1, SRRM5, ZNF497,
RTL5, CCDC92, ATXN7L3B, SCD5, ZNF177, C22orf39, SH3BP5, NOL4L, PBX1, CORT, CCDC149, SLC41A3, SRRM3, RAB35, ARMCX5, KCTD17, USP46, YLPM1, DLGAP3, ADAM11, CUEDC2, ZBTB49, APC, SGSM1, TMEM198,
ZNF398, SCG5, CTCF, CARHSP1, LPAR2, ZNF223, SLC29A4, ULK1, CNGA4, ZNF205, DNAJB5, CTBP1, KDM6B, FAM149A, ST8SIA1, SDC3, PPP2R5E, SPAST, FBXO46, CEP41, CELF1, SEZ6L2, TTC9, CNRIP1, PTPRD,
HMGN2P42, VOPP1, PITPNM1, TEKT3, KMT2A, SIMC1, GOLGA7B, TNRC6C, ZFP82, PEX5, VPS72, WDR82, TNRC18, KCNH4, ZNF709, ZNF491, VAV2, ZC3H7B, CRIPAK, DMWD, DYNC1I2, DCLK2, PARD6A, MAPK8IP3, HIRA,
ZFP41, SBF2, MARCHF9, LRRC14, GNAS, AKIRIN2, ST8SIA5, LCORL, CACNA1A, RNFT2, MAP7D2, IQSEC2, MSANTD1, MCF2L, HERC1, TRAK1, WNK3, ACD, PRR12, CCP110, ZNF17, DCAF7, ZC3H13, PAK6, KCTD15,
LRGUK, TIGD5, PNMA2, TRIM36, GRAMD1B, STOX2, SYNJ1, CERS5, PCDHGA5, PCDHGA6, NISCH, TLR9, TSC22D1, TDRKH, CACNA1I, ACOT7, R3HCC1, MAP3K9, GDF1, AP2A1, PGBD5, RAB9B, PPP2R2D, CPLX1, RGS12,
NRXN3, SNN, TET3, TMEM132B, CDH24, DRP2, SGIP1, PCDHGA2, DTD1, TOP3A, DBN1, FEZ1, SRR, PCDHGA11, PCDHGB2, ABCB9, ZNF512, DIRAS1, TMEM169, PKD1, ZNF774, TAS2R19, ANKRD24, CSAD, CORO2B,
KMT2C, GDPD1, TPPP, RABEP1, PCDHGA1, KBTBD4, UNC13A, CACNA1H, PCDHGA7, STX6, PCDHGA8, ARFGEF3, ABCC5, RAB15, PCDHGA3, ZNF25, CRAMP1, GTF2IRD1, VN1R1, PACS1, PAPOLG, OSBPL6, PCDHGB1, ZNF668, PCDHGC5,
CERS1, PCDHGB7, YEATS2, FRMD4B, ARHGEF12, GFAP, SAMD1, SYT11, EPB41L4A, ARNT2, SCAP, RC3H2, EPS15L1, TRIM9, ZFP64, DNASE1L2, CNTROB, MAGED4B, PCDHGA10, RNF220, GET1, LRCH1, NGRN, PNCK, PLCXD2,
CRACD, PCDHGB4, NR2C2, MPP2, PARP16, RNF208, DMTN, ATXN7L1, RNF144A, MTURN, EIF3L, FGF17, RBM14-RBM4, NAV1, RAB11FIP3, ABHD16A, NUDT10, TMEM178A, DYNLT2B, MMEL1, NPDC1, PBRM1, NRDE2, ROBO1, PCDHGB6,
DOCK4, ATXN7L2, VPS16, TBC1D10B, SLC9B2, VMA12, PCDHGA12, AGTPBP1, RAB11FIP4, MPP3, PCGF3, PRMT2, PCGF2, TBC1D25, PARP2, ZNF704, KAT6B, NOS1AP, FAM13A, SPIRE2, SEMA4G, KNDC1, ANKRD50, FDX2, PISD,
SH3RF3, NRSN2, TRPV1, ZNF641, RETREG2, BEND5, TAB1, ASIC3, NCALD, GBA2, AKAP6, PLXNA1, MFSD2B, TMEM39B, DAB2IP, SLC25A41, KLK14, POMGNT2, FAM124A, CAMK2G, EXOC7, FBXO21, SORCS2, BEX1, PDZD7,
TNIK, RASAL2, ZSCAN9, SLC35F1, RHOBTB2, LIN7B, GAREM2, RADIL, GBF1, IFT140, NFYC, NUTM2A, ARMC2, PRPSAP2, RAI1, AKAP11, USP19, SETDB1, GTF2IRD2, OGG1, TRAFD1, UCHL1, GTPBP1, VPS28, MTSS2,
MARCKSL1, ARID1B, RBSN, ZFP90, B3GNT4, DDX41, DIXDC1, APBA2, CHST15, MRTFA, ASPHD2, FCHO1, AGPAT4, ELK1, MEX3A, LMTK2, RND1, ZNF599, IDH3G, BICRAL, VPS39, ZNF132, FAM120B, ZMYM3, USP42,
CSPG5, MON1A, ARHGEF2, EPB41L3, CAMK4, LRRC49, AKAP7, RIMKLB, HBA1, C3orf70, BEX2, PDE9A, PCIF1, YPEL4, ZNF433, FAM219B, PLEKHG2, PPP6R2, ZFP2, MMP17, ZNF570, FIG4, ZNF629, CDK16, OBI1,
RTN4, ANKRD54, PCDHB15, WDR6, GPR75, ZNF781, EVL, SNAPC4, B4GALT3, FSD1, ZBTB45, PTPRN, PXYLP1, HID1, FAM219A, CYTH2, SUFU, EPHB2, TBCD, HES6, ANKDD1A, MAP6D1, KLF8, CLPB, ANKMY2,
ADAM22, ZEB2, CPEB3, NAGK, POLB, FAHD2A, CPT1C, CX3CR1, USF1, STRBP, CCDC148, THAP2, ZNF566, ADCY5, ZNF16, MAGEH1, CHERP, PPP2R5D, CAMK1D, TOR2A, CCDC120, GSE1, IGSF8, RBFA, TATDN2,
INPP4A, MAPK10, RASA4B, CRB1, VPS8, BEND6, REC8, ASPNAT, ZNF415, CDC42EP4, TIGD1, CLSTN1, CBARP, SKOR1, ZNF579, FAM171B, CES4A, EIPR1, BTBD9, KIF1A, ZNF776, BRD10, CBFA2T3, NPM2, H2AC25,
ZNF605, HBA2, MBD5, CCDC171, KIAA1328, BLTP1, STK32B, EXOC2, DLG5, ARVCF, FAM90A1, PCDHGC3, TMEM163, RABGAP1, AVL9, HCN2, FAM120A2P, ZNF711, TTLL9, CCDC88A, ANKRD13D, ANKRD20A1, PRDM2, CUX1, STK25,
NPTX1, RPRD2, UBR4, SLC36A1, HUWE1, NETO2, DEDD, MECP2, HERC3, EPM2AIP1, BLCAP, SLC1A4, PAOX, AGPAT1, KLHDC10, SH3BP5L, MZF1, MICU1, KLHDC3, DOK4, SUGP2, DGCR2, FBRSL1, BACE1, CILK1,
ZNF646, DRC2, AACS, ZNF746, EID2B, NEURL1, FBXL20, NKRF, PHF21A, ULK3, WDR17, ZNF501, NECAP1, ZNF610, RCE1, NDN, NLE1, SLAIN1, MYRIP, GDF9, SCN9A, TBC1D17, SUPT5H, ME3, CREBBP,
AMIGO1, ARRB1, HBG2, TRAPPC9, ZNF425, GAD1, LGI4, NEGR1, AKAP8L, LRRC37B, ALKBH4, ZNF416, ING1, ABCB8, LIMCH1, HECW2, VXN, EPC2, GPLD1, BRD1, ZNF239, SLC4A3, CABYR, KIF21A, ZDHHC11B,
CPNE5, DDN, WNK2, RASA4, SIRT6, MYCBP2, ZYG11B, ADAMTS13, MBOAT2, ARHGDIG, CACFD1, GPR179, PTPN23, MEAF6, ZNF2, C12orf57, ISYNA1, MACF1, RGL1, CYFIP2, SCAI, KIAA0930, SLC4A8, CIZ1, BICRA,
VASH2, COLQ, KSR1, ZBED4, CRY2, CCDC93, QTMAN, KIF26A, SAP30BP, TMEM268, MSANTD3-TMEFF1, SMIM8, CIPC, ARHGAP23, NAIP, LZTR1, FAM131A, HTT, TMEFF1, ZC3H6, CHMP1A, FBXO11, SEMA6B, SCN8A, TRO

Gene list: Fetal_Brain_Female
